# AMITRIPTYLINE HYDROCHLORIDE

Organism: Homo sapiens
Source: DGIdb

Targets (43):
- ADA (adenosine deaminase): NCI
- ADGRL3 (adhesion G protein-coupled receptor L3): PharmGKB
- ADRA1A (adrenoceptor alpha 1A): inhibitor; GuideToPharmacology
- AKT1 (AKT serine/threonine kinase 1): PharmGKB
- ALDH1A1 (aldehyde dehydrogenase 1 family member A1): DTC
- AOC1 (amine oxidase copper containing 1): NCI
- BDNF (brain derived neurotrophic factor): PharmGKB
- CACNG2 (calcium voltage-gated channel auxiliary subunit gamma 2): PharmGKB
- CES1 (carboxylesterase 1): PharmGKB
- CHRM1 (cholinergic receptor muscarinic 1): inhibitor; GuideToPharmacology
- CHRM2 (cholinergic receptor muscarinic 2): inhibitor; GuideToPharmacology
- CHRM3 (cholinergic receptor muscarinic 3): inhibitor; GuideToPharmacology
- CHRM4 (cholinergic receptor muscarinic 4): inhibitor; GuideToPharmacology
- CHRM5 (cholinergic receptor muscarinic 5): inhibitor; GuideToPharmacology
- COMT (catechol-O-methyltransferase): PharmGKB
- CRHR1 (corticotropin releasing hormone receptor 1): PharmGKB
- CYP1A2 (cytochrome P450 family 1 subfamily A member 2): DTC
- CYP2C9 (cytochrome P450 family 2 subfamily C member 9): DTC
- CYP2D6 (cytochrome P450 family 2 subfamily D member 6 (gene/pseudogene)): DTC, FDA
- CYP3A4 (cytochrome P450 family 3 subfamily A member 4): DTC
- DDIT4 (DNA damage inducible transcript 4): PharmGKB
- DRD1 (dopamine receptor D1): DTC
- DRD3 (dopamine receptor D3): PharmGKB
- EPHX1 (epoxide hydrolase 1): PharmGKB
- FCHSD1 (FCH and double SH3 domains 1): PharmGKB
- GNAS (GNAS complex locus): DTC
- GRIK2 (glutamate ionotropic receptor kainate type subunit 2): PharmGKB
- GRIK4 (glutamate ionotropic receptor kainate type subunit 4): PharmGKB
- HRH1 (histamine receptor H1): inhibitor; GuideToPharmacology
- HTR1A (5-hydroxytryptamine receptor 1A): PharmGKB
- HTR2A (5-hydroxytryptamine receptor 2A): TdgClinicalTrial
- HTR6 (5-hydroxytryptamine receptor 6): inhibitor; GuideToPharmacology
- IFNG (interferon gamma): NCI
- KCNH2 (potassium voltage-gated channel subfamily H member 2): DTC
- LPAR1 (lysophosphatidic acid receptor 1): inhibitor; GuideToPharmacology
- NEFM (neurofilament medium chain): PharmGKB
- OPRM1 (opioid receptor mu 1): PharmGKB
- PLA2G1B (phospholipase A2 group IB): NCI
- PRL (prolactin): NCI
- RGS4 (regulator of G protein signaling 4): PharmGKB
- RPTOR (regulatory associated protein of MTOR complex 1): PharmGKB
- SLC6A2 (solute carrier family 6 member 2): inhibitor; ChEMBL, GuideToPharmacology, TEND, TTD, TdgClinicalTrial
- SLC6A4 (solute carrier family 6 member 4): inhibitor; ChEMBL, GuideToPharmacology, TEND, TTD, TdgClinicalTrial
